# Nkx6-1 (NK6 homeobox 1) (part 2 of 2)

Organism: Mus musculus
Source: TFLink, small- and large-scale evidence

Targets, continued:
Bbof1, Pnpo, Mrpl48, Mrpl45, Uba52, E130114P18Rik, Amd1, Bbx, Mpz, Atp8a1, Mtarc2, Mettl25, Ppp4c, Zfp119b, Atp5mc1, Prkci, Wdsub1, Rbm47, Nipa2, Pdcl, Pomt1, Creld2, Deaf1, Lrba, Nomo1,
Cdan1, Usf1, Katnal1, Fbxo22, Clhc1, Tmt1a, Snx15, Eif2s3y, Serp1, Soat1, Rsrc1, Bap1, Hes1, Nhlh2, Stt3b, Mrpl44, Rab39a, Pemt, Psmd4, Slc15a2, Jade1, Lin37, Zfp536, Cipc, Foxj3,
Zfp667, Bms1, Qrich1, Zswim8, Wdr45, Spry2, Plekhm1, Tfe3, Clp1, Zfp619, Zfp846, Nfxl1, Vwa5b2, Cript, Isy1, Socs3, Nfya, Scfd1, Ercc5, D5Ertd579e, Zfp146, Mgat1, Ttc5, Zbtb7b, Tmem167b,
Spc24, Fhod3, Zfp607b, Map3k2, Top3b, Usp32, Dpm1, Atf2, Tpt1, Mctp1, Otulin, Tmem215, Eef1a1, Nfkb1, Radil, Frmd5, Cfap184, Dgat1, Sdhaf3, Fdft1, Fam53c, Spg11, Sh3bp5l, Kcnab2, Dtd1,
Commd2, Mpp3, Polq, Klf3, Arf6, Rpl4, Sass6, Cnot11, Lysmd1, Carnmt1, Gm20422, Drg2, Pdss1, Bcl7a, Ino80e, Usp31, Copg1, Ilk, Nanp, Gucd1, Zfp112, Myc, Tmem42, Oaz1, Ino80b,
Usf3, Morc4, Evi5, Mrpl3, Dph1, Cadm1, Ddx10, Iftap, Arpc5, Akap13, Gm4791, Cops7b, Usp30, Cerkl, Mpzl1, Mrtfa, Sh2d3c, Rgl2, Cox7a1, Dop1b, Mblac2, Dhx8, Atad5, Orc5, Bckdha,
Kdm5b, Cnot3, Gba1, C1d, Tm9sf4, Ptpn4, Adk, Stxbp3, Rfc5, Gm43738, Ptcd1, Hus1, Mindy1, Scarb2, Myo10, Tsen54, Trp53rkb, Sema3g, Simc1, Lmtk3, Trp53rka, Psmg3, Smim33, Ddx31, Mtres1,
Cep57l1, Mtrr, Tomm40, Rbbp5, Man1a, Eif2a, Celsr3, Irf6, Slc25a53, Ccdc117, Srrt, Ighv1-24, Morf4l1, Snrpd3, Ppp1r7, Ajm1, Minar2, Mettl18, Cul4a, Trip4, Atp5po, Tbcd, Slc39a6, Prpf18, Zhx1,
Slc25a17, Smdt1, Znhit3, Sra1, Sugct, Gm20521, Tpp2, Zdhhc17, Gm17545, Ints2, Fbxo8, Commd4, Frmd4a, Ppp1r13l, Zfp473, Rce1, Syp, Rcor2, Bub3, Polg2, Zfp512, Crygf, Osbpl10, Mrpl20, Zfp975,
Fyco1, Krtap19-3, Riox1, Satb2, Gm14403, Myt1, Cacul1, Adar, Zfp111, Drgx, Vps50, Cenpx, Wdr45b, Tcf3, Pld3, Myo9a, Yipf2, Amz2, Rpl11, Sipa1l1, Clcn7, Smg5, Pdzd7, Wdr70, Vbp1,
Gpr180, Mcee, Crls1, Atxn1l, Setbp1, Senp8, Flad1, Rab30, Gins3, Arhgap28, Ndufa13, Erh, Mavs, A130057D12Rik, Fra10ac1, Actn2, Tmem176a, Zmat2, Fam187b, Dnah9, Otud5, Pard3, Hepacam2, Atpaf1, Cacnb2,
Fam135a, Cbx8, Slc39a9, Spata45, Dennd6b, Psmd8, Castor2, Ncoa4, Anapc16, Ewsr1, Dab1, Oard1, Ss18l2, Jade3, H2ac8, Bicdl1, Slc15a4, Cyp51, Rae1, Elmo1, Garin5a, Hoxa5, Palld, Arhgap19, Abhd4,
Elp4, Gm11077, Ndufs3, Suz12, Plch1, Stag1, Hoxb4, Angel2, Tmem151a, Cog8, Ptar1, Antxr2, Rnf114, Smarcd1, Atg12, Rbm3, Scp2, Wdr7, Mnt, Ulk1, Eftud2, Mknk1, Ttc39a, Haus8, Sdhaf2,
Polr2k, Atl2, Cdc40, Sac3d1, Nol11, Asf1b, Sfxn3, Ddx3y, Brcc3, Ubp1, H2ac25, Rbpms, Cct5, Acox1, Gm17324, Tcta, Ginm1, Ppp2r5e, Dph3, Atp5f1a, Rrp15, Xpc, Gmfg, Glrx, Snx17,
Dzip3, Kti12, Wdr89, Letm2, Cnot12, Slc30a8, Polr3a, Rps4x, D130043K22Rik, Safb, Ccdc47, Kif12, 2310057M21Rik, Anxa10, Ago2, Ndufa12, Kpnb1, Litaf, Mllt10, Or52ab7, Calm2, Mef2a, Setd3, Ormdl1, Ap5s1,
Pih1d2, Mettl6, 2010109A12Rik, Prpf38b, Nup88, Pigf, Uqcrq, Ro60, Atp9a, Pmpcb, Kmt2a, Pax6, Phldb2, Rnf26, Rmi1, Zbtb18, Tpd52l2, Hao2, Tgfbrap1, Rbm39, Ncln, Gorasp2, Klhdc10, Tle3, Stoml2,
Mtpap, Arl5a, Rad23b, Pex13, Czib, Nipal3, Bcl2l2, Aurka, Lgals3bp, Slc25a38, Rere, Ccdc191, Nr4a2, Insrr, Ralgps2, Rpl23, Elapor1, Cdpf1, Ifrd2, Asph, Syt16, Rsl24d1, Chmp7, Eya1, Iqank1,
Lix1l, Ighv1-23, Mdm4, Arid3a, Chgb, Gpr63, Bbs1, Ahsa1, Ank2, Rmdn3, Ip6k1, Caprin1, Rprd2, Nsrp1, Pih1d1, Cdk12, Inpp4b, Srrm3, Glcci1, Rtel1, Ecd, Gna11, Mllt3, Kbtbd8, Csgalnact2,
Mrln, Nat9, Pfkfb2, Desi2, Rab27a, Dhx32, Eif2s1, Slc38a4, Chchd5, Hexim1, Sbds, Cpa6, Zcchc8, Mtif2, Ndufa3, Rb1cc1, Vps33b, Pacrgl, Paip2b, Uqcrb, Ubxn10, Ank3, Ccdc57, Ttc1, Rpl31,
Mtcp1, Ptgr2, Zng1, Ablim1, Ggps1, Hint3, Itga6, Tmem176b, Nae1, Mettl14, Sh3glb1, Akr1c13, Psme3ip1, Ppm1h, Utp25, Fbxo11, Cfap45, Itgb1bp1, Cth, Hmgn2, Ints1, Gria2, Tpd52, Fam222b, Naa10,
Iffo2, Izumo4, Trappc1, Krtap24-1, Ggnbp2, Glce, Nop10, Rexo1, Arl8b, Ndufa10, Katnip, Cdk5rap2, Supt5, Slc35a4, Cstdc2, Cope, Ppp3cb, Lta4h, Ccdc170, Xndc1, Trim46, H2ac22, Hoxb3, Sufu, Ncald,
Dcakd, Tef, Pigc, Naa60, Ntmt1, Mff, Vipas39, Pnisr, Dynlrb1, Gc, Carmil1, Mettl5, Ippk, Tnpo3, Ganab, Stpg2, Atp4a, Nlk, Bag1, Gon7, Naprt, Gm26965, Ywhaz, Kctd5, Elp3,
Apc, Dnajc6, Als2, Siva1, Prr14l, Tyw3, Elof1, Gnaz, Agap1, Mcc, Nphp1, Fibp, Fam220a, Rassf7, Ube2l6, Naf1, Mcrs1, Tnpo2, Sap30, Abce1, Tysnd1, Gtf3c5, Tecrl, Pah, Sqle,
Ccnd1, Polr1f, Preb, Thoc7, H3c1, Focad, Celf3, Bhlhe41, Suox, Sgpp1, Cs, Rhbdd2, Snrnp70, Zfp1, 2310022A10Rik, Hoxb7, Mrpl34, Srsf4, Cotl1, Gna12, Dmtf1, Fgfr1, Ptdss2, Rnf6, Pptc7,
Dtl, Rps6, Kif9, Pqbp1, Mtmr11, Ift74, Zbtb37, Polr2c, Zfp385b, Rfx6, Plod3, Lman2, Ppp1r15b, Arid2, Farp2, Gm5113, Klf13, Kctd3, Slc7a14, Slbp, Psmc2, Calu, D8Ertd738e, Gls, Eva1b,
Chchd4, Dnaaf19, Hacd2, Champ1, Rbak, Cep112, Foxp4, Rnf139, Mcm3, Coq8a, Gapdh, Osbp, Sh3gl1, Ssc4d, Lrrc51, Rufy3, Klhl25, Pan2, Acad9, Frat2, Adgrv1, Commd1b, Irf2bp1, Nbeal1, Ppm1b,
Elp2, Gtpbp4, Vps13d, Rnf32, Ehd4, Gm20695, Lgr4, Rpf1, Zfp563, Eid2b, Atp5mj, Snapc2, Slc9a1, Rtraf, Dnajc19, Trim67, Ciapin1, Snx18, Zfp747, Eif2b3, Txnip, Kif13a, Ctdspl, Abr, Gpbp1,
Zscan12, Lrp2bp, Chst11, Stim1, Dedd, Gm14325, Sbk1, Ehmt1, Mitd1, Eif4a2, Endov, Eif4e, Fbxo34, Ap2b1, Cdipt, Rps19bp1, Chn1, Herc1, Satb1, Smg9, Gm10644, Slc38a10, Bloc1s5, Rbm27, Leo1,
Taf3, Rtf2, Naa25, Rbm5, Rps19, Tsen15, Snrnp27, Tenm4, Sec61a1, H2ac15, Sp3, Rbm33, Airim, Kcnab3, Stoml1, Pgm2, Zfpm1, Yipf4, Ube2f, Tial1, Trpc1, Zfp579, Uts2b, Rbm22, Tmem219,
Gripap1, Dipk1a, Mgst3, Rraga, Hmgxb4, Eaf2, Otud7a, Rdh14, Ppif, Csnk1g1, Aspscr1, Rlim, Ints14, Brf2, Serinc1, Atp6v0d1, Ifit3b, Ckap2, Smc2, Bcas2, Bach2, Vps11, Tubgcp3, Cenpu, Mier3,
Hipk2, Slc29a1, Pagr1b, Rab23, Zfp219, Gpatch8, Sh3bp4, Ybx3, Rev1, Dnajc4, Ints9, Ddost, Ccdc33, Hectd3, Megf8, Hnf4a, Scamp5, Svop, Map3k20, R3hcc1, Mfap1a, Rrp12, Nup205, Actl6a, Chmp4b,
Snrnp200, Scrib, Efcab11, Sh3gl2, Limk1, Cep131, Ttbk2, Sash1, Myl6, Pdgfrl, Atp11c, Cep290, Mcm3ap, Slc4a2, Fkbp14, Wrap73, Prkce, Etl4, Ube2l3, Rps27a, Cyth2, Trappc8, Abhd13, Depp1, Opa1,
Atg10, Fgd6, Fbxl19, Zfp119a, Syvn1, Itprip, Noc2l, Fam8a1, Ptprb, Med12, Tshz1, Elf3, Cftr, Zfp768, Pigk, Ccr5, Zfp809, Fahd2a, Tsnax, Smim19, Ptk2b, Mpped2, Eloc, Mapk1ip1l, Cnot6l,
Kif5c, Sult1d1, Pold1, Acvr1, Sfxn2, Zfhx4, Ucp2, Raf1, Spink10, Fmo4, Sc5d, Ssbp1, Timm23, Fam20b, Snx19, Dcaf15, Kdm1a, Osbpl11, Ube2v1, Atp5f1d, Pcdha9, Mvk, Fdps, Dis3, Mzf1,
Ap3s1, Borcs6, Nat10, Mcoln1, Rwdd3, Zswim3, Tbpl1, Vrk3, Gzmk, Fbxo5, Rplp2, Dcp1a, Neil1, Polr1b, Cep41, Smpd2, Phf21a, Nfyc, Usp36, Gdf9, Pam, Vma22, Srp72, Dync2h1, Qars1,
Dhx37, Wars1, Negr1, Zc3hc1, Snapin, Frs3, Hrob, Cnot6, Otub1, Ppox, Add1, Mutyh, Mettl4, Xpr1, Mtmr9, Ferry3, Lig4, Esyt2, Khsrp, Maea, Tph2, Exoc7, Mapt, Cul9, Rint1,
Nmral1, Smpd1, G6pc2, Abca8b, Man2c1, Kdg4, Ankrd13c, Spty2d1, Ascc3, Bcl3, Ebp, Mroh1, Peak1, Upp2, Scel, Abcb8, Hnrnpk, Esco2, Hdhd2, Lrrtm3, Aph1a, Snn, Rad51, Phospho2, Rrm1,
Trappc9, Tbc1d7, Ca10, Kmt5a, Exd1, Fam3c, Styk1, Smim13, Hexim2, Poli, Gm28778, Stard3nl, Zfp142, Pcnx2, Ngdn, Gar1, Tgs1, Atp6v0a1, Pet117, Epha7, Khdc4, Ca7, Fbxo16, Eapp, A730061H03Rik,
Fh1, Dclk1, Pcm1, Ap1ar, Wsb2, Map3k5, Zfp850, Fzd8, Wdr13, H2bc18, Ilf2, Zfp524, Ugt2b34, Malsu1, Tmem65, Abcg2, Swsap1, Rnf170, Tex2, Golgb1, Vldlr, B3galt2, Glis3, Atp6v1h, Ttc33,
Lpar1, Zfp408, Pold3, Tob2, Supt7l, Cpsf3, Rph3al, Slc35a1, Eif3f, Rusf1, Ubap1l, Paf1, Cdkn2d, Fbf1, Sdr39u1, Oser1, Nifk, Mnat1, Tmsb15b2, Dbnl, Rcc1, Nsa2, Mast1, Spdye4b, Esco1,
Fastk, Pdx1, Mad1l1, Pcdh8, Dok5, Klc3, Arhgap26, Elk1, Tmem50b, Tmbim4, Zfp703, Zfp689, Sphkap, Ptges2, Borcs7, Tspan14, Hddc3, Cnn3, Naa40, Cyb5d2, Adam19, Scn10a, Tmem62, Numb, Zfp207,
Cks2, Zscan20, Fhit, Repin1, Impact, Sucla2, Jarid2, Dnajb5, Nav3, Sde2, Exog, Uhmk1, Arhgap4, 2210016L21Rik, Dmap1, Sertad2, Ddx52, Cox15, Tex14, Papola, Tatdn3, Adcy9, Kdm5c, Igf1r, Thada,
Ptp4a1, Shf, Eif4g1, Ubac1, Atp5mc3, Bcl2l1, Crb3, Tmpo, Dhrs7b, Hif1an, Zfyve26, Gtf2a2, Srcap, Hadhb, Rspry1, Trub2, Pnkd, Rpl36a, Hsp90ab1, Pafah1b2, Uvrag, Fiz1, Zfp1003, Polr2b, Nsf,
Or5an11, Tpgs1, Ing5, Nubpl, Zfp709, Flna, Cct4, Grhl2, Gatad2a, Ublcp1, Slc25a36, Slf1, Zfp866, Rsph4a, Rcbtb2, Erich5, Rnf187, Cul2, H2ac20, Sdf2, Top2b, Sphk2, Mdh1b, Pde8a, Fgf9,
Phf21b, Maged1, Pik3ip1, Poldip3, Prss36, Cds2, Rnf111, Surf6, Vps51, Ythdc1, Fbxw9, Ccp110, Pex6, Fbrsl1, Rtl8b, Zc2hc1c, D3Ertd751e, Camkk2, Neurod1, Rpl38, Ccnk, Slc35b4, Uchl5, Atg13, Tsnaxip1,
Lrrc23, Bysl, Lin54, Maskbp3, Pknox1, Armc6, Slc6a12, Cmip, Terf2, Ints6l, Csnk2a1, Fnip2, Dusp23, Akirin2, Flywch1, Cap1, Ptch1, Oscp1, Banp, Abca2, Mical2, Fbxo48, Gstm4, Atg9a, Puf60,
Coro2a, Gclc, Runx1t1, Arhgef7, Ntm, Gm16223, Camkmt, Amer2, Ube2n, Asb4, H1f10, Mapkap1, Rpain, Sh3kbp1, Hibadh, Rnf186, Krtcap2, Arnt, Clcc1, Prkcz, Chchd3, Lmo7, Or8k20, Med20, Ino80,
Bbs9, Zfp764l1, Insm1, Syt7, Dnajc11, Crb1, Chchd2, Neurog1, Gmeb2, Vamp4, Pla2g15, Lsm4, Kdm5a, Naa30, Nectin2, Ten1, Ppfia3, Kcnn3, Vps18, Gtpbp8, Net1, Zfp661, Rnf220, Kcnip1, Cc2d1b,
Chtf8, Cox6b1, Chfr, Ap2m1, Taok1, H2ac23, Epg5, Pcsk9, Lars2, Cep70, Plpp7, Wdr83os, Hemk1, Mettl16, Sephs2, Mkrn2os, Ccdc198, Zfp672, Ctnnd1, Grk3, Sf1, Gtf3c3, Nosip, Ndufs1, Vkorc1,
Agtpbp1, Arglu1, Syde2, Lmtk2, Rps24, Scpep1, Hibch, Slc35e1, Mrps33, Sntb2, Rpl41, Epc1, Kat14, Hdac9, Kcnd1, Plscr1, Slc4a1ap, Ier3ip1, Atp6v1g1, Rara, Orc1, Nap1l1, Riok3, Unc13b, Ghitm,
Cep128, Srd5a3, Taf6, Mrpl4, Chkb, Pctp, Helz, Poc5, Itch, Gnas, Tubgcp6, Gng7, Arsk, Ppp1r9b, Cfap97, Tagln2, Bcs1l, Usp20, Slco1a5, Phpt1, Psmb2, Wbp1l, Pank1, Mtr, Ncapg,
Sik3, Ap3b2, Tiparp, Clpb, Lamtor1, Tspan13, Dcps, Med4, Smpd4, Kiz, Zfp41, Rbm19, Mtmr2, Txlng, Gm10428, Tnfaip6, Slc60a2a, Slc45a4, Npm3, Alg1, Ppp6c, Il4ra, Nipsnap2, Zfp444, Cplane1,
Sdhc, Tor2a, Zc3h14, Hadha, Armcx5, Tmem43, Dek, Rfk, Supt20, Cited2, Snap23, Tyw2, Mettl28, Brd3, Mon1b, Dhx35, Clta, Cpeb3, Fam229b, Rnf144a, Pskh1, Galnt10, Ephb3, Mad2l1bp, Acbd6,
Tmem38a, Dnajc15, Chp1, Baz2b, Ercc2, Maip1, Bckdk, Ttc28, Rnase4, Rnf38, Zfp708, Fbxo46, Cry1, Tpk1, Fam167a, Tmem33, Lrrc36, Tmem183a, Birc2, Cradd, Mycbp2, Hes3, Zc3h15, Them6, Prdm11,
Slc37a3, Gins1, Elf2, Pwwp3b, Sec11c, Kif3b, Trpm1, Lnpep, Dlgap2, Ptcd3, Ndrg1, Cdk2ap1, Cox7c, Dnm2, Ranbp2, Exosc10, Gtf3c6, Slc17a5, Med29, Ndor1, Cfap54, Ift25, Zswim4, Alg12, Phf12,
Crppa, Thra, Sfxn5, Gpalpp1, Zranb3, Zfp777, Rtn4, 4930404H24Rik, Pym1, H4c1, Lingo2, Leng8, Rasa2, Zmym4, Kat7, Cct7, Opa3, Zkscan1, Adam17, Csrnp3, Brd4, Lrr1, Hnrnpf, Atp7a, Scml4,
E4f1, Dusp12, Trib1, Rheb, Snrpb, AI987944, Smad1, Arf3, Eif4h, Gpx3, Degs1, Uspl1, Sppl2a, Itpr1, Ddx23, Tmco4, Stk40, Igsf8, Ndufaf5, Insr, Ndufab1, Itgb5, Rabggtb, Rev3l, Plppr2,
Vps8, Hnrnpab, Arid1a, Ruvbl2, Enkur, Rex1bd, Odf2l, Ist1, Zfp40, Golph3l, Hnrnpr, Vps28, Tmem35a, Psmd1, Maob, Nr3c2, 5730522E02Rik, Cnot7, Rnf123, Ssr1, Ddx20, Epb41l4b, Shb, Eif5b, AU040320,
Ptma, Hnrnpa0, Sf3a3, Ddx24, Hook2, Rbm17, Phactr4, Vapb, Atp6v1f, Tesk1, Zfp664, Hmgb1, Gse1, Lpcat4, Topbp1, Stxbp5, Tfpt, LTO1, Gnat3, Scrn2, 1810024B03Rik, Fzd2, Dido1, Poc1a, Cisd1,
Pfdn4, Ankrd13a, Rpa3, Prpf31, Sap30bp, Tdrd3, Brpf1, Micos10, Casp8, Sec13, Krr1, Ift46, Rabl3, Srp9, Larp1, Rnf185, Trappc2b, Gdi1, Igkv9-123, Schip1, Cdca8, Npas2, Tsr2, H2ac11, Kcnn2,
Zfp282, Ints6, Pde1a, Smad5, Nfasc, 3300002I08Rik, Pigq, Rnd3, Dctn2, Mtf2, Reps1, Dcaf10, Cacybp, Guk1, Dctn6, Hnrnpa3, Bax, Hlf, Bloc1s6, Hmg20b, Ttll4, Matr3, Zfp622, Cops6, Atp9b,
Wdr26, Ninl, Cwf19l2, Lipt1, Plcb1, Vangl2, Nsun5, Inpp5a, Ap2s1, Rgs9bp, Pcna, Ppm1a, Cnpy4, Asb15, Tm6sf1, Prpf19, St18, Hnrnpl, Nmt2, Gna13, Hoxa4, Ttc36, Cpe, Zfp260, Pigm,
Tmem131, Zc3h11a, Frg2f1, Gm20517, Fam133b, Urod, Tpmt, Lman1, Eif5, Slit3, Nudt7, Zfp395, Cfap298, Spred2, Gabpa, Cox8a, Yy1, Lhx4, Golga7, Rbl2, Sdf4, Kctd1, Lpar6, Elavl2, Cfap77,
Mcu, Phip, Zmiz1, Twf1, Ppp2r5d, Prr5l, Aurkaip1, Ttc39d, Mrpl30, Rapgef2, Atg101, Mycl, Plk3, Antkmt, Pfdn5, Gbp5, Gspt1, Strn3, Rhoa, Ugt2b38, Rgp1, Atad2, Exoc5, Slc10a7, Psmf1,
Nrxn2, Recql5, Bclaf1, Nr1h4, Large1, Rnf141, Arpin, Zfp39, Recql4, Cherp, Mx2, Cdc25c, Rnf121, Dipk1c, Mpdu1, Emsy, Cenpo, Snx6, Slc7a6os, Mapk9, Ap4e1, Zeb2, Sowaha, Dusp18, Srp19,
Anxa5, Bhlhe22, Tcim, Dctn5, Otud4, Etv1, Rbm6, Derpc, Gart, Cep44, Maml3, Tet2, Tent5d, Gmppb, Dpy19l4, Rpl13, Scap, Kpna4, Coa6, Ccnt2, Ficd, Lrig2, Ctbp1, Gtpbp2, Cdc50a,
Sesn1, Sirt4, Zfp963, Mief1, Hexa, Hdgfl3, Emc4, Haus5, Flvcr1, 6430548M08Rik, Pkia, Slmap, Psme4, Ext1, Taf5, Eef2k, Med27, Mcts2, Ctnnb1, Arhgdia, Mterf2, Usp15, Gipc1, Mpo, Pafah2,
Cadps, Hbq1b, Psmd14, Cct8, Brd10, Ubl3, Slc25a42, Nphp4, Gm5447, Samd8, Dvl3, Ap1s2, Wasf2, Slc7a8, Rbm26, Pxk, Sanbr, Pdss2, Dusp7, Mylpf, Ccdc97, 2510039O18Rik, Morf4l2, Rpl32, Crbn,
Aamp, Wdr36, Dpagt1, Zcwpw1, Ctu1, Sulf1, Evi5l, Ptpn22, Asb6, Ntng2, H2ac6, Etfdh, Setd1b, Nsmce3, Xylb, Ncdn, Las1l, Prdm12, Cars1, Rps3, Tsku, Cilp, Ypel3, Zfp606, Zfp959,
Btbd2, Mrpl58, Ppih, Plekha6, Osbpl2, Prkar1b, Atp1a1, Prr13, Mtmr10, Immp1l, Mcl1, Ydjc, Srek1ip1, Gcc2, Hdac5, Cdr2l, Nars1, Zc3h18, Smad3, Mvb12a, Gys1, Dpm2, Snip1, Mgat5, Marchf6,
B9d2, St3gal2, Nuak2, Myd88, Spag9, B4galt3, Smarcd3, Peds1, Acsbg1, Edem2, Tspan33, Vmp1, Xxylt1, Ppp4r3a, Slc26a3, Skic3, Zbed6, Bhmt, Nup58, Habp4, Cdca5, Gosr1, Daam1, Insc, Trappc14,
Xrcc4, Alyref2, Rnf8, Rab13, Ubl7, Ppp2r5a, Pigo, Exoc1, Myl4, Pak4, Dnlz, Wdr3, Mrpl18, Cstf2t, Zmym3, Nudt5, Zfp954, Pnma8a, Cabp1, Rps7, Mxd1, Il6ra, Tbc1d9, Ell, Zfp764,
Tmem160, Clk4, Cdadc1, Khk, Wdr12, Fem1c, Acad11, Cdc26, Gm42688, Rpl28, Sgce, Tmem216, Zfp952, Gtf3c4, Stk39, Flrt3, Calm3, Cwc25, Nol6, Acox3, Tmsb15l, Wdfy3, Adipor1, Zfp628, Srebf1,
Ankfy1, Nxph1, Fbxo25, Nxpe3, Gpd2, Thnsl1, Slc3a2, Zbed4, Nat8f1, Zfpl1, Rab2a, Aaas, Zfp91, Gatd1, Hdac8, Zfyve1, Cplx2, Ttc19, Pik3r3, Mon1a, Fer1l6, Pcif1, Lias, Trappc6a, Pias4,
Usp42, Syt3, Ankrd49, Magoh, H2ac18, Chordc1, Esf1, Adamts17, Nploc4, Ppm1l, Nsun4, Aunip, Wdr73, Fgd4, Lrrc59, Dnali1, Ak6, Dpf3, Zfp281, Ccar2, A930002H24Rik, Tbc1d14, Stxbp5l, Cox6c, Mafa,
Ints10, Wdr76, Ankrd40, Tmem106b, Eml6, Cenpc1, Dusp5, Trex1, Cd2bp2, Cops3, Tmem179, Nudt9, Fxyd6, Mrps22, Eif2s3x, Agap3, Hdhd3, Lrp12
